Organism: Arabidopsis thaliana
Source: Gene Ontology annotations
Aspect: biological process
Evidence codes: IDA direct assay; IMP mutant phenotype

Genes annotated directly (4):
- CB5-B (cytochrome B5 isoform B): acts upstream of or within, IDA PMID:22773744
- CER1 (Fatty acid hydroxylase superfamily): acts upstream of or within, IMP PMID:21386033; IDA PMID:22773744
- CER3 (Fatty acid hydroxylase superfamily): acts upstream of or within, IDA PMID:22773744
- RST1 (ARM repeat superfamily protein): involved in, IMP PMID:16183838

GO term: alkane biosynthetic process
The chemical reactions and pathways resulting in the formation of an alkane, any acyclic branched or unbranched hydrocarbon having the general formula CnH2n+2.
Identifier: GO:0043447
Synonyms: alkane anabolism; alkane biosynthesis; alkane formation; alkane synthesis
Parent terms: is a hydrocarbon biosynthetic process
